Isolated microphthalmia-anophthalmia-coloboma ORPHA:2542
Homo sapiens, Enrichr library Orphanet Augmented 2021

Set type: genes associated with a disease
Resource: http://www.orphadata.org/

Genes (103):
ADAMTS20, ALDH1A3, ASTN1, BTBD17, C2CD4C, CACNG5, CACNG7, CAMKV, CBLN1, CCDC177, CCKBR, CECR2, CENPVL1, CER1, CLDN6, CNMD, COL2A1, CRABP1, CRISPLD1, CRMP1, CRYGEP, CYP26A1, DCLK1, DPYSL3, ECEL1,
EFNB3, EPHA7, EPHA8, FBN3, FEZF1, FGF4, GAL3ST3, GAP43, GDF3, GET1P1, GPR50, GRID2, GUCA1A, HCN4, HES3, IGDCC3, IGFBPL1, IGLON5, IL17RD, INA, IRS4, JPH3, KCNQ2, KIF1A, LINGO1,
LRIT1, MAGEL2, MARK1, MEGF10, MSI1, MYCN, MYO3A, NHLH2, NKAIN1, NLGN4X, OTX2, PCDH19, PCDHA11, PHF21B, PLPPR5, PODXL, PTPRZ1, PURG, RAX, RCOR2, RHBDL3, RIMS4, RND2, RPRM, SALL3,
SEMA5B, SIX6, SLC35F1, SLC6A15, SLC7A3, SOX2, SOX21, SOX3, SP8, SPSB4, ST8SIA2, SULT4A1, SYT6, TACR3, TAFA4, TENM3, TMEFF1, TMEM200C, TMSB15A, TUBB2B, UNC5D, VANGL2, VSX2, ZDHHC22, ZIC2,
ZIC3, ZNF423, ZNF663P
